Organism: Homo sapiens
Source: MSigDB 2026.2.Hs, GO biological process

Members (70):
- ADORA1 (adenosine A1 receptor)
- ADORA2A (adenosine A2a receptor)
- ATAD1 (ATPase family AAA domain containing 1)
- ATP1A2 (ATPase Na+/K+ transporting subunit alpha 2)
- CACNG2 (calcium voltage-gated channel auxiliary subunit gamma 2)
- CACNG3 (calcium voltage-gated channel auxiliary subunit gamma 3)
- CACNG4 (calcium voltage-gated channel auxiliary subunit gamma 4)
- CACNG5 (calcium voltage-gated channel auxiliary subunit gamma 5)
- CACNG7 (calcium voltage-gated channel auxiliary subunit gamma 7)
- CACNG8 (calcium voltage-gated channel auxiliary subunit gamma 8)
- CCL2 (C-C motif chemokine ligand 2)
- CCR2 (C-C motif chemokine receptor 2)
- CDK5 (cyclin dependent kinase 5)
- CLN3 (CLN3 lysosomal/endosomal transmembrane protein, battenin)
- DKK1 (dickkopf Wnt signaling pathway inhibitor 1)
- DRD1 (dopamine receptor D1)
- DRD2 (dopamine receptor D2)
- DRD3 (dopamine receptor D3)
- DTNBP1 (dystrobrevin binding protein 1)
- FXR1 (FMR1 autosomal homolog 1)
- GRIK1 (glutamate ionotropic receptor kainate type subunit 1)
- GRIK2 (glutamate ionotropic receptor kainate type subunit 2)
- GRIK3 (glutamate ionotropic receptor kainate type subunit 3)
- GRIN1 (glutamate ionotropic receptor NMDA type subunit 1)
- GRIN2A (glutamate ionotropic receptor NMDA type subunit 2A)
- GRIN2B (glutamate ionotropic receptor NMDA type subunit 2B)
- GRIN2C (glutamate ionotropic receptor NMDA type subunit 2C)
- GRIN2D (glutamate ionotropic receptor NMDA type subunit 2D)
- GRM1 (glutamate metabotropic receptor 1)
- GRM2 (glutamate metabotropic receptor 2)
- GRM3 (glutamate metabotropic receptor 3)
- GRM4 (glutamate metabotropic receptor 4)
- GRM5 (glutamate metabotropic receptor 5)
- GRM6 (glutamate metabotropic receptor 6)
- GRM7 (glutamate metabotropic receptor 7)
- GRM8 (glutamate metabotropic receptor 8)
- HOMER1 (homer scaffold protein 1)
- HOMER2 (homer scaffold protein 2)
- HOMER3 (homer scaffold protein 3)
- HTR2A (5-hydroxytryptamine receptor 2A)
- IQSEC2 (IQ motif and Sec7 domain ArfGEF 2)
- KMO (kynurenine 3-monooxygenase)
- LRRK2 (leucine rich repeat kinase 2)
- MAPK8IP2 (mitogen-activated protein kinase 8 interacting protein 2)
- MDGA2 (MAM domain containing glycosylphosphatidylinositol anchor 2)
- MEF2C (myocyte enhancer factor 2C)
- MIR142 (microRNA 142)
- NLGN1 (neuroligin 1)
- NLGN2 (neuroligin 2)
- NLGN3 (neuroligin 3)
- NPS (neuropeptide S)
- NRXN1 (neurexin 1)
- NTRK1 (neurotrophic receptor tyrosine kinase 1)
- OPHN1 (oligophrenin 1)
- PLPPR4 (phospholipid phosphatase related 4)
- PNOC (prepronociceptin)
- PRKN (parkin RBR E3 ubiquitin protein ligase)
- PTK2B (protein tyrosine kinase 2 beta)
- RAB3GAP1 (RAB3 GTPase activating protein catalytic subunit 1)
- RELN (reelin)
- RNF167 (ring finger protein 167)
- SHANK3 (SH3 and multiple ankyrin repeat domains 3)
- SLC38A2 (solute carrier family 38 member 2)
- STXBP1 (syntaxin binding protein 1)
- SYT1 (synaptotagmin 1)
- TNF (tumor necrosis factor)
- TPRG1L (tumor protein p63 regulated 1 like)
- TSHZ3 (teashirt zinc finger homeobox 3)
- UCN (urocortin)
- UNC13A (unc-13 homolog A)

Gene set: GOBP_REGULATION_OF_SYNAPTIC_TRANSMISSION_GLUTAMATERGIC
regulation of synaptic transmission, glutamatergic
Exact source: GO:0051966
